Organism: Gallus gallus
Source: Gene Ontology annotations
Aspect: cellular component
Evidence codes: IBA biological aspect of ancestor; IEA electronic annotation

Genes annotated directly (1):
- NECAP1 (NECAP endocytosis associated 1): part of, IBA; IEA

Genes annotated directly: part of, IBA (4):
- CLTB (clathrin light chain B)
- EPN2 (epsin 2)
- CLTA (clathrin light chain A)
- CLINT1 (clathrin interactor 1)

Further genes annotated to more specific terms (20):
AFTPH, AP1B1, AP1G1, AP1M1, AP1S2, AP1S3, AP2A2, AP2B1, AP2M1, AP2S1, CLBA1, CLTC, CLTCL1, EPS15, LOC107050649, SLC18A3, STON1, STON2, SYNRG, TBC1D5

GO term: clathrin vesicle coat
A clathrin coat found on a vesicle.
Identifier: GO:0030125
Parent terms: is a clathrin coat; is a vesicle coat; part of clathrin-coated vesicle membrane
Child terms with annotated genes: clathrin coat of endocytic vesicle (9); clathrin coat of trans-Golgi network vesicle (15)
